# cell fate transformation to pharyngeal muscle

Organism: Caenorhabditis elegans
Source: WormBase phenotype annotations

Animals develop pharyngeal muscles from precursor cells that do not normally produce pharyngeal muscles.

Genes whose perturbation gives this phenotype (2):
- mom-4 (Mitogen-activated protein kinase kinase kinase mom-4): (allele) WBPaper00003574
- gsk-3 (Glycogen synthase kinase-3): (RNAi) WBPaper00003645

Identifier: WBPhenotype:0002186
Parent terms: is a cell fate transformation
